# tRNA (adenine(58)-N1)-methyltransferase activity

Organism: Drosophila melanogaster
Source: Gene Ontology annotations
Aspect: molecular function
Evidence codes: IBA biological aspect of ancestor; IEA electronic annotation

Catalysis of the reaction: adenosine(58) in tRNA + S-adenosyl-L-methionine = H+ + N(1)-methyladenosine(58) in tRNA + S-adenosyl-L-homocysteine.

Genes annotated directly (1):
- Trmt61 (tRNA methyltransferase 61): enables, IEA; IBA

Identifier: GO:0160107
Synonyms: tRNA (adenine(58)-N(1))-methyltransferase activity; tRNA (m(1)A(58)) methyltransferase; tRNA m(1)A(58) methyltransferase
Parent terms: is a tRNA (adenine) methyltransferase activity
